Phenotype: decreased circulating leptin level
Species: Mus musculus
Database: Mouse Genome Informatics, Mammalian Phenotype annotations of single-gene genotypes
Description: less than the normal blood concentration of the peptide hormone secreted by white adipocytes and believed to regulate food intake and energy balance
Identifier: MP:0005668
Synonyms: hypoleptinaemia; hypoleptinemia; reduced circulating leptin level
Parent terms: is a abnormal circulating leptin level; is a decreased circulating hormone level

Genes whose perturbation gives this phenotype (114):
- Acacb (acetyl-Coenzyme A carboxylase beta): Acacb<tm1Sjw>/Acacb<tm1Sjw> PMID:11283375
- Acss1 (acyl-CoA synthetase short-chain family member 1): Acss1<tm1Jsak>/Acss1<tm1Jsak> PMID:19187775
- Actb (actin, beta): Actb<tm3.1(Sirt1)Npa>/Actb<+> PMID:17877786
- Adcy3 (adenylate cyclase 3): Adcy3<Jll>/Adcy3<+> PMID:25329148
- Adig (adipogenin): Adig<tm1.1(KOMP)Vlcg>/Adig<tm1.1(KOMP)Vlcg> PMID:33691105
- Agpat1 (1-acylglycerol-3-phosphate O-acyltransferase 1): Agpat1<tm1Garg>/Agpat1<tm1Garg> PMID:28973305
- Agpat2 (1-acylglycerol-3-phosphate O-acyltransferase 2): Agpat2<tm1Garg>/Agpat2<tm1Garg> PMID:19187773
- Agrp (agouti related neuropeptide): Agrp<tm1Mws>/Agrp<tm1Mws> PMID:16330327
- Akt1 (Akt serine/threonine kinase 1): Akt1<tm2.1Mbb>/Akt1<tm2.1Mbb> PMID:22037765
- Akt2 (Akt serine/threonine kinase 2): Akt2<tm1Rsg>/Akt2<tm1Rsg> PMID:19289493
- Ankrd11 (ankyrin repeat domain 11): Ankrd11<Yod>/Ankrd11<+> PMID:17986521
- Apmap (adipocyte plasma membrane associated protein): Apmap<tm1.2Jgbs>/Apmap<tm1.2Jgbs> PMID:28559441
- Apoe (apolipoprotein E): Apoe<tm1Unc>/Apoe<tm1Unc> PMID:10684907
- Arrdc3 (arrestin domain containing 3): Arrdc3<Gt(CSE151)Byg>/Arrdc3<Gt(CSE151)Byg> PMID:21982743
- Arv1 (ARV1 homolog, fatty acid homeostasis modulator): Arv1<tm1.2Radr>/Arv1<tm1.2Radr> PMID:26479315; Arv1<tm1.2Geno>/Arv1<tm1.2Geno> PMID:29491146
- Atm (ataxia telangiectasia mutated): Atm<tm1Pmc>/Atm<tm1Pmc> PMID:25683718
- Bcat2 (branched chain aminotransferase 2, mitochondrial): Bcat2<tm1.2Clyn>/Bcat2<tm1.2Clyn> PMID:17767905
- Bscl2 (BSCL2 lipid droplet biogenesis associated, seipin): Bscl2<tm1.2Gliu>/Bscl2<tm1.2Gliu> PMID:21551454; Bscl2<tm1.1Lchan>/Bscl2<tm1.1Lchan> PMID:22269949; Bscl2<tm1Geno>/Bscl2<tm1Geno> PMID:23680914
- C3 (complement component 3): C3<tm1Hrc>/C3<tm1Hrc> PMID:10593909; C3<tm1Hrc>/C3<tm1Hrc> PMID:14615480
- Cacna1b (calcium channel, voltage-dependent, N type, alpha 1B subunit): Cacna1b<tm1Ksw>/Cacna1b<tm1Ksw> PMID:15870896
- Camkk2 (calcium/calmodulin-dependent protein kinase kinase 2, beta): Camkk2<tm1.1Arm>/Camkk2<tm1.1Arm> PMID:18460329
- Cav1 (caveolin 1, caveolae protein): Cav1<tm1Mls>/Cav1<tm1Mls> PMID:11739396
- Cavin1 (caveolae associated 1): Cavin1<tm1Pfp>/Cavin1<tm1Pfp> PMID:18840361
- Cbl (Cbl proto-oncogene): Cbl<tm1Ddlb>/Cbl<tm1Ddlb> PMID:15520865; Cbl<tm1Ddlb>/Cbl<tm2Wlan> PMID:17130487
- Ccdc3 (coiled-coil domain containing 3): Ccdc3<tm1Ish>/Ccdc3<tm1Ish> PMID:25605713
- Ccdc92 (coiled-coil domain containing 92): Ccdc92<tm1a(KOMP)Mbp>/Ccdc92<tm1a(KOMP)Mbp> PMID:36594018
- Cebpa (CCAAT/enhancer binding protein alpha): Cebpa<tm1.1(Cebpb)Ylee>/Cebpa<tm1.1(Cebpb)Ylee> PMID:10982846
- Cebpb (CCAAT/enhancer binding protein beta): Cebpb<tm1Vpo>/Cebpb<tm1Vpo> PMID:10747954
- Cers6 (ceramide synthase 6): Cers6<tm1.1Arte>/Cers6<tm1.1Arte> PMID:25295788
- Chrm3 (cholinergic receptor, muscarinic 3, cardiac): Chrm3<tm1Jwe>/Chrm3<tm1Jwe> PMID:11242080
- Cideb (cell death-inducing DNA fragmentation factor, alpha subunit-like effector B): Cideb<tm1Pli>/Cideb<tm1Pli> PMID:17646209
- Cidec (cell death-inducing DFFA-like effector c): Cidec<tm1Pli>/Cidec<tm1Pli> PMID:18682832; Cidec<tm1Maka>/Cidec<tm1Maka> PMID:18654663
- Clic5 (chloride intracellular channel 5): Clic5<jbg>/Clic5<jbg> PMID:20357015
- Cnr1 (cannabinoid receptor 1): Cnr1<tm1Ojm>/Cnr1<tm1Ojm> PMID:14770190
- Crbn (cereblon): Crbn<tm1Csp>/Crbn<tm1Csp> PMID:23349485
- Creb3 (cAMP responsive element binding protein 3): Creb3<Gt1Mbac>/Creb3<+> PMID:35637262
- Crh (corticotropin releasing hormone): Crh<tm1Maj>/Crh<tm1Maj> PMID:15033910
- Crtc3 (CREB regulated transcription coactivator 3): Crtc3<tm1Mmy>/Crtc3<tm1Mmy> PMID:21164481
- Dgat1 (diacylglycerol O-acyltransferase 1): Dgat1<tm1Far>/Dgat1<tm1Far> PMID:16595853
- Dmbx1 (diencephalon/mesencephalon homeobox 1): Dmbx1<tm1Sse>/Dmbx1<tm1Sse> PMID:17873059
- Dok1 (docking protein 1): Dok1<tm1Yyam>/Dok1<tm1Yyam> PMID:18204460
- Dsg3 (desmoglein 3): Dsg3<sqk>/Dsg3<sqk> PMID:25542773
- Eif4ebp1 (eukaryotic translation initiation factor 4E binding protein 1): Eif4ebp1<tm1Nso>/Eif4ebp1<tm1Nso> PMID:11590436
- Elovl6 (ELOVL fatty acid elongase 6): Elovl6<Gt(OST222498)Lex>/Elovl6<Gt(OST222498)Lex> PMID:17906635
- Fabp5 (fatty acid binding protein 5, epidermal): Fabp5<tm1Hota>/Fabp5<tm1Hota> PMID:12540600
- Fbn1 (fibrillin 1): Fbn1<em1Chop>/Fbn1<+> PMID:29106398
- Ffar3 (free fatty acid receptor 3): Ffar3<tm1Reh>/Ffar3<tm1Reh> PMID:18931303
- Foxa3 (forkhead box A3): Foxa3<tm1Khk>/Foxa3<tm1Khk> PMID:25225406
- fpw: fpw/fpw PMID:19513787
- Fto (FTO alpha-ketoglutarate dependent dioxygenase): Fto<tm1Urt>/Fto<tm1Urt> PMID:19234441
- Gatm (glycine amidinotransferase (L-arginine:glycine amidinotransferase)): Gatm<tm1.1Isb>/Gatm<tm1.1Isb> PMID:23026748
- Gcgr (glucagon receptor): Gcgr<tm1Mjch>/Gcgr<tm1Mjch> PMID:12552113
- Gnas (GNAS complex locus): Gnas<tm2Jop>/Gnas<+> PMID:22215617
- Gng3 (guanine nucleotide binding protein (G protein), gamma 3): Gng3<tm1.1Rbs>/Gng3<tm1.1Rbs> PMID:15314181
- Gt(ROSA)26Sor (gene trap ROSA 26, Philippe Soriano): Gt(ROSA)26Sor<tm1.1(CAG-Fto)Rdc>/Gt(ROSA)26Sor<tm1.1(CAG-Fto)Rdc> PMID:21076408
- Hap1 (huntingtin-associated protein 1): Hap1<tm1Hay>/Hap1<tm1Hay> PMID:11971876
- Htr2c (5-hydroxytryptamine (serotonin) receptor 2C): Htr2c<tm1Knk>/Y PMID:19036977
- Ikbke (inhibitor of kappaB kinase epsilon): Ikbke<tm1Dgen>/Ikbke<tm1Dgen> PMID:21371440
- Inpp5k (inositol polyphosphate 5-phosphatase K): Inpp5k<tm1Brd>/Inpp5k<+> PMID:18573875
- Inppl1 (inositol polyphosphate phosphatase-like 1): Inppl1<tm1Glas>/Inppl1<tm1Glas> PMID:15654325
- Ins2 (insulin II): Ins2<Akita>/Ins2<+> PMID:23410753
- Itprid2 (ITPR interacting domain containing 2): Itprid2<tm1Sawa>/Itprid2<tm1Sawa> PMID:19156225
- Kbtbd2 (kelch repeat and BTB (POZ) domain containing 2): Kbtbd2<m1Btlr>/Kbtbd2<m1Btlr> PMID:27708159
- Khdrbs1 (KH domain containing, RNA binding, signal transduction associated 1): Khdrbs1<tm1Rchd>/Khdrbs1<tm1Rchd> PMID:16362077
- Lep (leptin): Lep<tm1.2Gvcao>/Lep<tm1.2Gvcao> PMID:25116704
- Lepr (leptin receptor): Lepr<tm2Mgmj>/Lepr<tm2Mgmj> PMID:17415414; Lepr<tm3.1Yli>/Lepr<tm3.1Yli> PMID:20086094
- Lgals12 (lectin, galactose binding, soluble 12): Lgals12<tm1Ftl>/Lgals12<tm1Ftl> PMID:21969596
- Lipe (lipase E, hormone sensitive type): Lipe<tm1Gam>/Lipe<tm1Gam> PMID:11316346; Lipe<tm1Land>/Lipe<tm1Land> PMID:18335062
- Lmna (lamin A): Lmna<tm1.1Otin>/Lmna<tm1.1Otin> PMID:22030750
- Lpin1 (lipin 1): Lpin1<fld>/Lpin1<fld> PMID:11138012; Lpin1<fld-2J>/Lpin1<fld-2J> PMID:11138012
- Mapk8 (mitogen-activated protein kinase 8): Mapk8<tm1.1Jcbr>/Mapk8<tm1.1Jcbr> PMID:23349837
- Mapk8ip1 (mitogen-activated protein kinase 8 interacting protein 1): Mapk8ip1<tm3.1Rjd>/Mapk8ip1<tm3.1Rjd> PMID:20679483
- Mark2 (MAP/microtubule affinity regulating kinase 2): Mark2<tm1Hpw>/Mark2<tm1Hpw> PMID:17372192
- Mchr1 (melanin-concentrating hormone receptor 1): Mchr1<tm1Yush>/Mchr1<tm1Yush> PMID:12072376; Mchr1<tm1Sqn>/Mchr1<tm1Sqn> PMID:11867747
- Mir22 (microRNA 22): Mir22<tm1Boet>/Mir22<tm1Boet> PMID:28314781
- Mpzl3 (myelin protein zero-like 3): Mpzl3<tm1Tacz>/Mpzl3<tm1Tacz> PMID:23715724
- Mstn (myostatin): Mstn<tm1Sjl>/Mstn<tm1Sjl> PMID:11855847; Mstn<lean>/Mstn<lean> PMID:19208906
- Ncor2 (nuclear receptor co-repressor 2): Ncor2<Gt(RRM275)Byg>/Ncor2<+> PMID:20371609
- Nmur2 (neuromedin U receptor 2): Nmur2<tm1Dgen>/Nmur2<tm1Dgen> PMID:19324999
- Nos2 (nitric oxide synthase 2, inducible): Nos2<tm1Lau>/Nos2<tm1Lau> PMID:15556608
- Or12d17 (olfactory receptor family 12 subfamily D member 17): Or12d17<em1Cya>/Or12d17<em1Cya> PMID:35108512
- Or4m1 (olfactory receptor family 4 subfamily M member 1): Or4m1<em1Tshu>/Or4m1<em1Tshu> PMID:31230984
- Pde10a (phosphodiesterase 10A): Pde10a<tm1Smsh>/Pde10a<tm1Smsh> PMID:24101672
- Pla2g1b (phospholipase A2, group IB, pancreas): Pla2g1b<tm1Dyh>/Pla2g1b<tm1Dyh> PMID:12376327
- Plaat3 (phospholipase A and acyltransferase 3): Plaat3<tm1.1Hsul>/Plaat3<tm1.1Hsul> PMID:19136964
- Plin1 (perilipin 1): Plin1<tm1Chan>/Plin1<tm1Chan> PMID:11101849
- Plin2 (perilipin 2): Plin2<tm1.1Asg>/Plin2<tm1.1Asg> PMID:23402988
- Pmch (pro-melanin-concentrating hormone): Pmch<tm1Emf>/Pmch<tm1Emf> PMID:9872314
- Pnpla7 (patatin-like phospholipase domain containing 7): Pnpla7<tm1.2Murm>/Pnpla7<tm1.2Murm> PMID:36719796
- Pnrc2 (proline-rich nuclear receptor coactivator 2): Pnrc2<tm1Shch>/Pnrc2<tm1Shch> PMID:17971453
- Pparg (peroxisome proliferator activated receptor gamma): Pparg<tm1Yec>/Pparg<tm1Yec> PMID:15249658; Pparg<tm1Laz>/Pparg<tm1Laz> PMID:14536066
- Prkaa2 (protein kinase, AMP-activated, alpha 2 catalytic subunit): Prkaa2<tm1.1Vio>/Prkaa2<tm1.1Vio> PMID:12511592
- Prkab1 (protein kinase, AMP-activated, beta 1 non-catalytic subunit): Prkab1<tm1Eihl>/Prkab1<tm1Eihl> PMID:19892703
- Prkar2b (protein kinase, cAMP dependent regulatory, type II beta): Prkar2b<tm1Gsm>/Prkar2b<tm1Gsm> PMID:8757131; Prkar2b<tm1Gsm>/Prkar2b<tm1Gsm> PMID:11679434; Prkar2b<tm2Gsm>/Prkar2b<+> PMID:18172198; 1 more
- Prlr (prolactin receptor): Prlr<tm1Cnp>/Prlr<tm1Cnp> PMID:11159821
- Ptpn1 (protein tyrosine phosphatase, non-receptor type 1): Ptpn1<tm1Bbk>/Ptpn1<tm1Bbk> PMID:10891488; Ptpn1<tm1Bbk>/Ptpn1<+> PMID:10891488
- Ptpn11 (protein tyrosine phosphatase, non-receptor type 11): Ptpn11<tm1.1Ics>/Ptpn11<+> PMID:25288766
- Qrfp (pyroglutamylated RFamide peptide): Qrfp<tm1Stak>/Qrfp<tm1Stak> PMID:27835635
- Rapgef3 (Rap guanine nucleotide exchange factor (GEF) 3): Rapgef3<tm1.1Chen>/Rapgef3<tm1.1Chen> PMID:23263987
- Retnla (resistin like alpha): Retnla<tm1Mer>/Retnla<tm1Mer> PMID:19201890
- Rln3 (relaxin 3): Rln3<tm1Lex>/Rln3<tm1Lex> PMID:19416196
- Rps6ka3 (ribosomal protein S6 kinase A3): Rps6ka3<tm1Ljg>/Y PMID:12765942
- Scn4a (sodium channel, voltage-gated, type IV, alpha): Scn4a<m1Aaa>/Scn4a<+> PMID:25348630
- Sertad2 (SERTA domain containing 2): Sertad2<Gt(OST98734)Lex>/Sertad2<+> PMID:23291629; Sertad2<Gt(OST98734)Lex>/Sertad2<Gt(OST98734)Lex> PMID:23291629
- Sik3 (SIK family kinase 3): Sik3<tm1Htake>/Sik3<tm1Htake> PMID:22662228
- Slc27a5 (solute carrier family 27 (fatty acid transporter), member 5): Slc27a5<tm1Asta>/Slc27a5<tm1Asta> PMID:16618417
- Slurp1 (secreted Ly6/Plaur domain containing 1): Slurp1<tm1Lex>/Slurp1<tm1Lex> PMID:24499735
- Socs3 (suppressor of cytokine signaling 3): Socs3<tm1Jni>/Socs3<+> PMID:15220914
- Tgfb1 (transforming growth factor, beta 1): Tgfb1<tm1(Tgfb3)Kul>/Tgfb1<tm1(Tgfb3)Kul> PMID:24056369
- Tlr2 (toll-like receptor 2): Tlr2<tm1Kir>/Tlr2<tm1Kir> PMID:20407745
- Tnf (tumor necrosis factor): Tnf<tm1Gkl>/Tnf<tm1Gkl> PMID:9287059
- Tnks (tankyrase, TRF1-interacting ankyrin-related ADP-ribose polymerase): Tnks<Gt(RRC239)Byg>/Tnks<Gt(RRC239)Byg> PMID:19651815
- Wfs1 (wolframin ER transmembrane glycoprotein): Wfs1<tm1Koks>/Wfs1<tm1Koks> PMID:24710642
- Zbtb20 (zinc finger and BTB domain containing 20): Zbtb20<tm1.1Wpjz>/Zbtb20<tm1.1Wpjz> PMID:19273596
